Set: receptor localization to synapse (GO:0097120)
Species: Caenorhabditis elegans
Database: WormEnrichr library GO Biological Process AutoRIF
Set type: genes linked to the term through PubMed papers that mention both

Genes (58):
unc-38, unc-25, lin-44, exp-1, mig-10, lev-9, cul-3, cmk-1, odr-2, acr-16, tir-1, nlg-1, let-60, glr-1, unc-6, ltah-1.1, des-2, deg-3, dyn-1, unc-13, acr-12, gar-3, glr-2, kel-8, slo-1,
ric-3, sol-1, magi-1, eat-4, crh-1, swip-10, unc-5, ckk-1, unc-16, dop-3, B0280.11, pmk-1, unc-104, egl-9, lev-10, unc-49, dsh-1, lig-4, let-23, molo-1, eat-2, egl-20, acr-2, unc-40, unc-116,
nsy-1, ptp-3, unc-47, unc-101, lin-2, unc-34, lin-10, lin-17
